regulation of fibrinolysis
Rattus norvegicus, Gene Ontology annotations

Any process that modulates the frequency, rate or extent of fibrinolysis, an ongoing process that solubilizes fibrin, resulting in the removal of small blood clots.

Identifier: GO:0051917
Parent terms: is a regulation of blood coagulation
Regulates: regulates fibrinolysis
Child terms with annotated genes: negative regulation of fibrinolysis (8); positive regulation of fibrinolysis (4)
Aspect: biological process
Evidence codes: ISO sequence orthology; TAS traceable author statement

Genes annotated directly (2):
- Apoh (apolipoprotein H): involved in, ISO
- Anxa2 (annexin A2): involved in, TAS PMID:11739291

Further genes annotated to more specific terms (10):
Cpb2, F11, F12, Hrg, Hrgl1, Klkb1, Plg, Serpine1, Serpinf2, Thbs1
